# mRNA surveillance pathway

Organism: Danio rerio
Source: FishEnrichr library KEGG 2019
Set type: genes taking part in a curated pathway

Genes (88):
- gspt1l (G1 to S phase transition 1, like)
- nxf1a (nuclear RNA export factor 1a)
- eif4a3 (eukaryotic translation initiation factor 4A3)
- msi2b (musashi RNA-binding protein 2b)
- cstf2 (cleavage stimulation factor subunit 2)
- ppp1cbl (protein phosphatase 1, catalytic subunit, beta isoform, like)
- pcf11 (PCF11 cleavage and polyadenylation factor subunit)
- pelo (pelota mRNA surveillance and ribosome rescue factor)
- papolg (poly(A) polymerase gamma)
- papola (poly(A) polymerase alpha)
- ncbp2 (nuclear cap binding protein subunit 2)
- pabpc4 (poly(A) binding protein, cytoplasmic 4 (inducible form))
- upf1 (UPF1 RNA helicase and ATPase)
- pabpc1l (poly(A) binding protein, cytoplasmic 1-like)
- acin1b (apoptotic chromatin condensation inducer 1b)
- cstf1 (cleavage stimulation factor subunit 1)
- ppp2r2ca (protein phosphatase 2, regulatory subunit B, gamma a)
- ppp2r2ab (protein phosphatase 2, regulatory subunit B, alpha b)
- cpsf2 (cleavage and polyadenylation specific factor 2)
- ppp1caa (protein phosphatase 1, catalytic subunit, alpha isozyme a)
- ppp1cab (protein phosphatase 1, catalytic subunit, alpha isozyme b)
- cpsf1 (cleavage and polyadenylation specific factor 1)
- upf3a (UPF3A regulator of nonsense mediated mRNA decay)
- fip1l1a (factor interacting with PAPOLA and CPSF1a)
- upf2 (UPF2 regulator of nonsense mediated mRNA decay)
- ssu72 (SSU72 homolog, RNA polymerase II CTD phosphatase)
- pabpc1b (poly A binding protein, cytoplasmic 1 b)
- pabpc1a (poly(A) binding protein, cytoplasmic 1a)
- smg7 (SMG7 nonsense mediated mRNA decay factor)
- ppp2r1ba (protein phosphatase 2, regulatory subunit A, beta a)
- wdr33 (WD repeat domain 33)
- ddx39b (DExD-box helicase 39B)
- srrm1 (serine/arginine repetitive matrix 1)
- ppp2r1bb (protein phosphatase 2, regulatory subunit A, beta b)
- ppp2r3a (protein phosphatase 2, regulatory subunit B'', alpha)
- etf1a (eukaryotic translation termination factor 1a)
- ppp2r5a (protein phosphatase 2, regulatory subunit B', alpha isoform)
- hbs1l (HBS1 like translational GTPase)
- ppp2r3c (protein phosphatase 2, regulatory subunit B'', gamma)
- nxf1b (nuclear RNA export factor 1b)
- pnn (pinin, desmosome associated protein)
- smg6 (SMG6 nonsense mediated mRNA decay factor)
- cpsf3 (cleavage and polyadenylation specific factor 3)
- acin1a (apoptotic chromatin condensation inducer 1a)
- alyref (Aly/REF export factor)
- fip1l1b (factor interacting with PAPOLA and CPSF1b)
- upf3b (UPF3B regulator of nonsense mediated mRNA decay)
- casc3 (casc3 exon junction complex subunit)
- ppp2r5eb (protein phosphatase 2, regulatory subunit B', epsilon isoform b)
- dazap1 (DAZ associated protein 1)
- nxt2 (nuclear transport factor 2-like export factor 2)
- cpsf6 (cleavage and polyadenylation specific factor 6)
- ppp2r5ca (protein phosphatase 2, regulatory subunit B', gamma a)
- etf1b (eukaryotic translation termination factor 1b)
- ppp2cab (protein phosphatase 2 catalytic subunit alpha b)
- cstf3 (cleavage stimulation factor subunit 3)
- ppp2r2aa (protein phosphatase 2, regulatory subunit B, alpha a)
- msi1a (musashi RNA binding protein 1a)
- ppp2caa (protein phosphatase 2 catalytic subunit alpha a)
- msi2a (musashi RNA-binding protein 2a)
- sap18 (Sin3A associated protein 18)
- ppp2r5ea (protein phosphatase 2, regulatory subunit B', epsilon isoform a)
- ppp1cc (protein phosphatase 1, catalytic subunit, gamma isozyme)
- nudt21 (nudix hydrolase 21)
- wdr82 (WD repeat domain 82)
- rngtt (RNA guanylyltransferase and 5'-phosphatase)
- cpsf4 (cleavage and polyadenylation specific factor 4)
- gspt1 (G1 to S phase transition 1)
- rnmt (RNA (guanine-7-) methyltransferase)
- smg5 (SMG5 nonsense mediated mRNA decay factor)
- ppp2cb (protein phosphatase 2, catalytic subunit, beta isozyme)
- sympk (symplekin)
- rnps1 (RNA binding protein S1, serine-rich domain)
- pym1 (PYM homolog 1, exon junction complex associated factor)
- msi1
- ppp2r5d (protein phosphatase 2, regulatory subunit B', delta)
- pabpn1 (poly(A) binding protein, nuclear 1)
- ppp2r2cb (protein phosphatase 2, regulatory subunit B, gamma b)
- clp1 (cleavage factor polyribonucleotide kinase subunit 1)
- ppp2r3b (protein phosphatase 2, regulatory subunit B'', beta)
- ppp2r5cb (protein phosphatase 2, regulatory subunit B', gamma b)
- smg1 (SMG1 nonsense mediated mRNA decay associated PI3K related kinase)
- ppp2r2bb (protein phosphatase 2, regulatory subunit B, beta b)
- ppp2r2d (protein phosphatase 2, regulatory subunit B, delta)
- rbm8a (RNA binding motif protein 8A)
- magoh (mago homolog, exon junction complex subunit)
- ppp2r5b (protein phosphatase 2, regulatory subunit B', beta)
- ppp1cb (protein phosphatase 1, catalytic subunit, beta isozyme)
